Organism: Homo sapiens
Source: miEAA, miRPathDB GO Biological process mature

microRNAs (2):
hsa-miR-23a-3p, hsa-miR-27a-3p

microRNA set: negative regulation of vascular endothelial growth factor signaling pathway
